Disease: developmental delay, intellectual disability, obesity, and dysmorphic features
Species: Homo sapiens
Database: GenCC gene-disease validity submissions
Identifier: MONDO:0060712

Genes (1):
- PHIP (PHIP subunit of CUL4-Ring ligase complex): definitive (autosomal dominant, Ambry Genetics)
